spinal muscular atrophy
Mus musculus, Rat Genome Database disease ontology annotations

A motor neuron disease that is a degenerative neuromuscular disease characterized by lower motor neuron degeneration associated with progressive muscle weakness and atrophy.

Identifier: DOID:12377
Synonyms: adult onset spinal muscular atrophy; bulbospinal neuronopathy; distal spinal muscular atrophy; hereditary motor neuronopathies; hereditary motor neuronopathy; myelopathic muscular atrophy
Parent terms: is a motor neuron disease; is a spinal cord disease
Child terms with annotated genes: adult spinal muscular atrophy (1); childhood spinal muscular atrophy (10); Kennedy's disease (2); spinal muscular atrophy with lower extremity predominant (4); spinal muscular atrophy, Jokela type (1); autosomal dominant adult-onset proximal spinal muscular atrophy (1); X-linked distal spinal muscular atrophy 3 (1); autosomal recessive distal hereditary motor neuronopathy (10); autosomal dominant distal hereditary motor neuronopathy (25); neurogenic scapuloperoneal syndrome Kaeser type (1); scapuloperoneal spinal muscular atrophy (1); X-linked spinal muscular atrophy 2 (2); progressive muscular atrophy (2); Spinal Muscular Atrophy, Infantile, James Type (2); Camptocormia (3); Spinal Muscular Atrophy, Facioscapulohumeral Type (1); Progressive Encephalopathy with Amyotrophy and Optic Atrophy (1)
Evidence codes: IEP expression pattern; IMP mutant phenotype; ISO sequence orthology

Genes annotated directly (35):
- Aars1 (alanyl-tRNA synthetase 1): ISO from ClinVar PMID:28492532
- Ankrd1 (ankyrin repeat domain 1): ISO PMID:14516314
- Ar (androgen receptor): ISO PMID:10400640
- Bicd2 (BICD cargo adaptor 2): ISO from ClinVar PMID:23664116
- Dpp6 (dipeptidylpeptidase 6): susceptibility, ISO PMID:19332697
- Dync1h1 (dynein cytoplasmic 1 heavy chain 1): ISO from ClinVar PMID:25512093
- Ercc8 (excision repaiross-complementing rodent repair deficiency, complementation group 8): ISO from ClinVar PMID:19894250
- Fbxo38 (F-box protein 38): ISO from ClinVar PMID:28492532
- Fig4 (FIG4 phosphoinositide 5-phosphatase): ISO from ClinVar PMID:25741868
- Gars1 (glycyl-tRNA synthetase 1): ISO from ClinVar PMID:12690580
- Hdac4 (histone deacetylase 4): IEP PMID:22798624
- Hexb (hexosaminidase B): ISO PMID:1720305
- Hspb1 (heat shock protein family B (small) member 1): ISO from ClinVar PMID:18344398
- Ighmbp2 (immunoglobulin mu DNA binding protein 2): ISO from ClinVar PMID:14506069
- Kcnb1 (potassium voltage gated channel, Shab-related subfamily, member 1): IEP PMID:28504671
- Mars1 (methionine-tRNA synthetase 1): ISO from ClinVar PMID:28492532
- Pecam1 (platelet/endothelial cell adhesion molecule 1): IEP PMID:22153987
- Pkn3 (protein kinase N3): ISO from ClinVar PMID:25741868
- Prx (periaxin): ISO from ClinVar PMID:28492532
- Setx (senataxin): ISO from ClinVar PMID:15106121
- Sh3tc2 (SH3 domain and tetratricopeptide repeats 2): ISO from ClinVar PMID:16199547
- Slc5a7 (solute carrier family 5 (choline transporter), member 7): ISO from ClinVar PMID:28492532
- Smn1 (survival motor neuron 1): ISO from ClinVar PMID:10679938; ISO from CTD PMID:15862279; ISO PMID:7813012
- Sod1 (superoxide dismutase 1, soluble): ISO from ClinVar PMID:25741868
- Sptan1 (spectrin alpha, non-erythrocytic 1): ISO from ClinVar PMID:25741868
- Sucla2 (succinate-Coenzyme A ligase, ADP-forming, beta subunit): ISO from ClinVar PMID:25741868
- Sv2a (synaptic vesicle glycoprotein 2a): IEP PMID:28173138
- Sv2b (synaptic vesicle glycoprotein 2b): IEP PMID:28173138
- Sv2c (synaptic vesicle glycoprotein 2c): IEP PMID:28173138
- Syt13 (synaptotagmin XIII): treatment, IMP PMID:32065260
- Syt2 (synaptotagmin II): IEP PMID:28173138
- Tll2 (tolloid-like 2): ISO from ClinVar PMID:25741868
- Trpv4 (transient receptor potential cation channel, subfamily V, member 4): ISO from ClinVar PMID:20037586; ISO from CTD PMID:22187434
- Vapb (vesicle-associated membrane protein, associated protein B and C): ISO from ClinVar | onset, ISO PMID:15372378
- Vrk1 (vaccinia related kinase 1): ISO from ClinVar PMID:18414213

Genes annotated directly: ISO from ClinVar (6):
- Hspb3 (heat shock protein family B (small) member 3)
- Fbln5 (fibulin 5)
- Tdrkh (tudor and KH domain containing protein)
- Fus (fused in sarcoma)
- Litaf (LPS-induced TN factor)
- Etfdh (electron transferring flavoprotein, dehydrogenase)

Further genes annotated to more specific terms (41):
Arpp21, Asah1, Ascc1, Atp7a, Bag3, Bscl2, Chchd10, Coq7, Dctn1, Des, Dnajb2, Emilin1, Fhod3, Gdf3, Gdnf, Hspb8, Morc2a, Mpz, mt-Nd6, Mtm1, Nefl, Plekhg5, Pnpo, Polg, Reep1,
Rrm2b, Rtn2, Ryr3, Scn11a, Sec24a, Sigmar1, Slit1, Sord, Tbce, Tia1, Trip4, Uba1, Vps54, Vwa1, Wars1, Zc4h2
